GO term: phosphoprotein phosphatase activity
Species: Xenopus tropicalis
Database: Gene Ontology annotations
Description: Catalysis of the reaction: a phosphoprotein + H2O = a protein + phosphate. Together with protein kinases, these enzymes control the state of phosphorylation of cellular proteins and thereby provide an important mechanism for regulating cellular activity.
Identifier: GO:0004721
Synonyms: phosphoprotein phosphohydrolase activity; protein phosphatase activity
Parent terms: is a phosphatase activity; is a catalytic activity, acting on a protein
Child terms with annotated genes: protein serine/threonine phosphatase activity (78); protein tyrosine phosphatase activity (86); protein tyrosine/serine/threonine phosphatase activity (23); protein tyrosine/threonine phosphatase activity (7); transmembrane receptor protein phosphatase activity (1); MAP kinase phosphatase activity (20); myosin-light-chain-phosphatase activity (2); protein histidine phosphatase activity (2)
Aspect: molecular function
Evidence codes: IBA biological aspect of ancestor; IEA electronic annotation; ISS sequence or structural similarity

Genes annotated directly (5):
- ssh3 (slingshot protein phosphatase 3): enables, IEA; IBA
- ctdnep1 (CTD nuclear envelope phosphatase 1): enables, ISS
- ssh2 (slingshot protein phosphatase 2): enables, IEA; IBA
- ssh1 (slingshot protein phosphatase 1): enables, IEA; IBA
- ppm1h (protein phosphatase, Mg2+/Mn2+ dependent 1H): enables, ISS

Genes annotated directly: enables, IEA (23):
- ptpn6 (protein tyrosine phosphatase non-receptor type 6)
- ptpra (protein tyrosine phosphatase, receptor type A)
- ptpn12 (protein tyrosine phosphatase non-receptor type 12)
- dusp9 (dual specificity phosphatase 9)
- ssu72 (SSU72 homolog, RNA polymerase II CTD phosphatase)
- rngtt (RNA guanylyltransferase and 5'-phosphatase)
- ppm1f (protein phosphatase, Mg2+/Mn2+ dependent 1F)
- ppm1a (protein phosphatase, Mg2+/Mn2+ dependent 1A)
- dusp6 (dual specificity phosphatase 6)
- ppm1g (protein phosphatase, Mg2+/Mn2+ dependent 1G)
- ptpn22 (protein tyrosine phosphatase non-receptor type 22)
- ptpn18 (protein tyrosine phosphatase, non-receptor type 18 (brain-derived))
- ublcp1 (ubiquitin like domain containing CTD phosphatase 1)
- ppp5c (protein phosphatase 5, catalytic subunit)
- ptprk (protein tyrosine phosphatase receptor type K)
- ppef1 (protein phosphatase, EF-hand calcium binding domain 1)
- ppef2 (protein phosphatase, EF-hand calcium binding domain 2)
- ptpmt1 (protein tyrosine phosphatase, mitochondrial 1)
- ppp1cb (protein phosphatase 1, catalytic subunit, beta isozyme)
- dusp7 (dual specificity phosphatase 7)
- ctdp1 (CTD phosphatase subunit 1)
- ppm1b (protein phosphatase, Mg2+/Mn2+ dependent 1B)
- dusp14 (dual specificity phosphatase 14)

Genes annotated directly: enables, IBA (6):
ctdspl2 LOC100486858 XB5962940 dusp5 dusp1 dusp4

Further genes annotated to more specific terms (115):
acp1 acp4 cdc14a cdc14b cdc25a cdc25b cdc25c cpped1 ctdsp1 ctdsp2 ctdspl dusp10 dusp10.2 dusp12 dusp13b dusp13b.2 dusp13b.3 dusp16 dusp18 dusp19 dusp22 dusp22a dusp23 dusp26 dusp28
dusp29 dusp3 dusp8 epm2a eya1 eya2 eya3 eya4 frmpd2 ilkap LOC100486059 LOC100492691 LOC100494164 LOC101732395 LOC101732936 LOC101734942 mtmr3 mtmr4 pabir3 pald1 pdp1 pdp2 pgam5 pgp phlpp1
phlpp2 phpt1 pp2d1 ppm1d ppm1e ppm1j ppm1k ppm1l ppp1ca ppp1cc ppp1r12b ppp1r2 ppp2ca ppp2cb ppp2r1a ppp2r1b ppp3ca ppp3cb ppp3cc ppp3r1 ppp4c ppp6c pptc7 pten ptp4a1
ptp4a2 ptp4a3 ptpdc1 ptpn1 ptpn11 ptpn11b ptpn13 ptpn14 ptpn2 ptpn21 ptpn23 ptpn3 ptpn4 ptpn5 ptpn9 ptpn9l ptprb ptprc ptprd ptpre ptprf ptprg ptprh ptprm ptprn
ptprn2 ptpro ptprq ptprr ptprs ptprt ptpru ptprz1 rpap2 styxl2 tab1 tns2 ubash3b XB22169588 XB5832479
